Set: lateral wings of the dorsal raphe nucleus
Species: Mus musculus (genes given as human orthologs)
Database: Harmonizome dataset Allen Brain Atlas Adult Mouse Brain Tissue Gene Expression Profiles
Set type: tissue
Association: gene-tissue associations by differential expression of gene across tissues
Measurement: gene expression by in situ hybridization

High expression (558):
EVA1C, MCEMP1, SLC10A2, SETD4, USP39, AGR3, TJAP1, CASTOR2, CXCL2, WDR75, GTPBP4, OR8I2, RFXANK, SLC39A7, MANSC4, XRRA1, PLCE1, PTPN11, ATG2B, XTBD1, MIER1, LIN7C, CSTA, HK1, IRX4,
LPCAT1, IBSP, LTN1, PSMG1, SLC22A25, SLC23A3, RNASE1, RPL12, LRRC47, SDHA, H2BC7, ACHE, RRM2B, SHOC1, GCC1, HPF1, CYP2S1, IFNLR1, ATAD3A, DISP1, DAND5, ITGAD, PTOV1, POLR2F, CASP9,
SLC6A4, GABPB1, MRPL35, SNAPC5, CLPTM1, RTN3, SQSTM1, TC2N, STON2, DUS2, NCAM1, KRT4, NBR1, DRAP1, HSF5, UBE2V2, ANKS3, PCDHB16, MYL2, EMC10, ISCA2, MASTL, SCG5, RRAGB, ALDH1A3,
MOSPD2, IQCH, BBS5, STAU2, KCNK7, GALNT4, ERO1A, JADE2, SDAD1, RCAN3, PYGM, IGSF6, CHAF1B, SNRPD3, RAB3GAP1, TRAPPC11, PKD2L1, CLPP, CCDC89, HS6ST2, CFI, ZCCHC17, EFCAB11, ZNF622, WSB1,
PALS1, SEC24A, SPG7, SPX, INVS, TARM1, DDX31, CCL28, SDHAF3, ZNF846, PATJ, UBQLN2, SYNJ1, XPO6, ASL, SPTSSA, PAFAH1B3, VPS33B, BDP1, LRRN4CL, RSPH14, SLC22A17, TRPM7, RAD51B, CD180,
OSBPL9, CDH23, ZNF689, TMEM59L, RBPMS2, ZNF628, DLL1, CDHR2, TADA2B, TONSL, KLF6, MARCHF3, PGGHG, AGTR2, HPS1, PAX5, LRCOL1, TSPYL4, EXD1, ALKBH2, RUFY2, SUFU, SLFNL1, HCRTR1, VPS35,
ZNF106, MAFK, UAP1L1, HSPE1, SEM1, CNTLN, DAPK3, VHL, FTH1, PCDHB5, LTA4H, DIS3, TMEM94, RLIM, ONECUT2, RMDN2, ATXN2, PRORP, TPH2, VAV2, GALC, PPP2R5E, DPEP3, RPL5, TRIM66,
MAP3K8, FBXO11, PKP4, CCT5, MID1, VPS28, EMC8, RHOT1, ICE2, GORAB, OVGP1, KLHDC10, RNASE13, TGIF2LX, MCRIP1, IL20RA, MROH9, CAMP, RIGI, NUDT21, CPA5, CHEK1, SHKBP1, FBXO3, MAST2,
HSPA4L, NOL7, RHAG, IL1R1, PNKP, AURKA, SAT2, TRIM14, ZNF597, CHCHD1, MGRN1, MAGEB5, EIF4A2, APOL2, OR2B11, SLC37A2, DAP3, NDN, ZNF692, GABPA, RRM2, GALNTL5, RNF170, SLC6A2, PTBP2,
MAOB, NSMAF, CHCHD4, KRT6B, FLT3LG, CRIP3, EN1, MRPL22, CRYBG2, USP34, UGT2B17, P4HTM, CUL4B, SLC66A2, ADAMTS16, INKA1, RPS17, PTCHD3, HVCN1, GPT2, HTR2B, CPEB2, ZNF559-ZNF177, MSS51, CHPF2,
MRM1, ODF4, GTF2E1, ANKRD34A, LHX4, USPL1, CSGALNACT2, PRPF18, METTL27, PDILT, PTCHD1, SLC17A8, FGD5, YWHAZ, SLC9A7, CHIC2, PAQR5, SETX, AARD, SLC30A9, PRODH2, GCH1, NDP, DENND3, IL22RA1,
HMGCLL1, SLC44A2, IRX1, NOP10, FBXO33, GPR75, CD83, PPM1N, CUL1, PCDHAC1, TMEM61, GPALPP1, TNFSF13, SCARB2, NR2C2, TMEM175, PTGER3, DDC, NAV1, ELP1, SLC7A10, GALNT2, FFAR3, A1BG, SRSF9,
CTNNA3, RAB34, CRYBA2, BHMT2, ADPRH, GLRA2, THADA, C14orf119, DHX35, RMC1, GAB2, SNX30, CCDC97, CTBP2, GNAT2, ZNF585A, LYRM4, RHOC, DNAJC4, PHYKPL, OR13C8, RPL30, MRPS15, ERAP1, ADH4,
ARHGEF10L, FAN1, ZNF398, KIF3A, TM9SF4, AS3MT, RTP2, EIF2B3, ACACA, CCDC138, CR2, G6PC3, TEX9, PCID2, BRCA2, NDUFC1, MRPL24, AURKAIP1, UGT1A6, COL4A2, MIS18BP1, PRKRA, NAGS, SRSF10, RBL2,
DDIAS, EEF1E1, TMEM89, PNOC, OR4N5, CLSTN3, TIMM44, ZNF384, SCIN, RTRAF, PPP2R1A, PSME1, SLC71A2, AMPD3, DNA2, DNAJC27, CCDC18, HFM1, TRAF3, MXD1, BBS1, DNTTIP1, S100A10, NT5C1A, PSME3,
PCDHAC2, DUSP10, ALDH5A1, HDAC6, GLB1, FAH, S100A9, ZNF329, LOC728392, CHRNA5, ORMDL1, MAPK1IP1L, TCERG1, SKP1, TPRG1L, IL17D, DES, AKR1B10, RIT2, AGPAT4, CD207, SMAD9, FNDC10, PPFIA1, SACK1D,
TTC21B, TMEM87B, SNX32, DNHD1, DRG1, INTS4, AIPL1, GPC5, SLC9B2, TEKTL1, MSL3, ACP6, BRD1, RABEP1, CLK2, TMEM67, MVK, OR9Q1, SLC27A2, VAMP3, PAK1IP1, ATF3, SERAC1, SUPV3L1, ATP8B1,
CGREF1, MAOA, AMIGO1, YES1, PARD6B, RTL6, COA4, CTHRC1, ATP6V0C, NXF1, DPP7, RALYL, PYCR2, ZNF112, GYG1, SIN3A, ZNF180, KPNA3, ATG16L2, GIP, XRCC3, KCNH8, WDPCP, RALBP1, PDZD7,
ARL5A, TSPAN32, USHBP1, SNRPN, VGF, VPS51, LOC102288414, KIAA0930, INO80D, TMEM209, TMTC3, H2BW2, ENSA, NCAPH2, MRGPRD, CLRN3, NCAPG, EBF3, FLYWCH1, GNPDA2, PNMA5, CAPN15, GORASP2, CEP43, SLC35E3,
PIK3CA, DTNA, STK38L, USP40, PHOX2A, TBC1D14, BSDC1, PRR9, ABRA, PROM1, TUBGCP4, PHF7, PRKAR1A, DMAC2L, MFSD11, CLCN6, USP18, SLC5A8, AGRP, CPVL, RAB5C, GTF2A1L, ZCWPW1, ADAM7, TOR2A,
ADCY2, SLC5A7, PANX1, PACC1, DECR2, SPAG4, ADPRM, CYTIP, SH3GL1, LRRC46, VSX2, TMC1, UPF3B, GAS2L1, RPL14, LNPEP, PRP4K, SPACA9, AGAP1, DDX19B, PGM1, KRTDAP, ACTBL2, LIN28B, COL1A2,
HSDL1, UGDH, NHS, TMEM154, KCNE3, ALG14, CDC16, ZEB1, P4HB, PPA2, TTC38, SNRPD1, FDXACB1, CCDC184, UBE3A, TM2D3, CYS1, C19orf53, LMO1, PPP1R14C, PIM2, CANX, SNTB1, UGT2A2, SLC6A18,
ARMCX6, RGS2, ZNF142, OR10W1, HNRNPD, LINGO4, ERBIN, PLA2G6

Low expression (365):
UGT2A3, SERPINA10, MPZL2, MYBPC2, DCTPP1, KRT8, ITGB3BP, ORC5, PAPOLB, SOCS6, SH2D4B, STPG3, COX7A1, CLPSL2, PCIF1, MDFIC, SLC38A11, FBP1, TSSK3, CATSPERD, EXO5, YIPF7, AREG, PRSS23, KLF10,
QRFP, RETN, DNAJB11, AXIN2, SLC4A1, GUCA1B, BLVRB, UBE2W, MRGPRX2, EIF4EBP2, NEURL3, EBP, FRAT2, IGFBP1, LUM, SCN11A, PHKG1, OR11A1, SPATA2L, LKAAEAR1, IQCE, UGT2B10, ITK, GRAP2, IL31RA,
BRICD5, PCDHGB3, ANTXRL, SP6, INSRR, ISLR, LYG1, HYCC1, PROZ, ABHD17C, ACVR1C, ZNF496, LPAR2, IL2RB, PDZK1, SPTB, INF2, FBP2, ADH7, IL24, CCHCR1, FSCN3, CENPT, STKLD1, ALPI,
GMEB2, APOA4, SLC46A1, ARL9, SERPINB2, HK3, HOXB3, F2, C11orf24, PDZRN3, ACTN2, NCSTN, ZFYVE26, ADI1, TNFRSF25, CCDC14, HLF, CFLAR, COXFA4L3, TMEM202, ECM2, SLC16A7, RASSF9, NLRX1, CD7,
MFAP4, F10, MATN1, C19orf25, GDF9, ICAM2, METRNL, NANP, FOXH1, ADAMTS15, XPA, TMEM42, DAB2, RNASEH2B, DHX33, DRC5, ICOS, ST8SIA2, PARD3B, IL1A, DDX54, NPBWR1, EAF2, LAP3, MAML3,
LCN8, IL34, C2, RRP36, FYB2, NAB2, GGH, ARSK, RIPOR2, TDRD3, SULT1B1, LCN12, FGL2, IGFBP6, PIPOX, MPO, MPG, CYP20A1, PLAT, NMI, TEX56P, TRDN, ANKAR, RGR, RBP1,
ZBTB37, APOF, RFC4, INPP5D, SPAG8, DCPH1, MATN2, CYP3A5, RREB1, DTD2, CST9L, JMJD8, SFTPA1, NRAS, DNAAF5, TEX55, TSLIG3A, ZNF22, DDIT4, CALHM4, ACADVL, CCDC148, TSSK2, TEP1, STK4,
RIPK1, FYCO1, CRIP1, COL7A1, OCIAD2, HOMER3, ZC3H12B, AQR, CTNND1, CTSW, PSMD8, HEYL, DNAJC28, CYB5D2, BHLHA15, CMTM7, TIAM2, IL17RD, GARIN5B, TLR6, CFAP96, RGS19, MCEE, OC90, LOC100129520,
AUNIP, PRX, CLDN6, PHF21A, RDH5, ARHGAP10, TNMD, GDF6, TMEM181, TCF4, RAB5IF, OXGR1, CDC20, AIF1L, SLC35D4, BLM, SOST, NIPAL1, CENPL, C9orf50, C9orf152, SLC30A1, POMGNT1, NADK, CCN2,
SASH1, TMEM88, GK, PRELID2, ASXL3, LYRM2, LOX, IL17RA, BDH2, SMIM24, FANCB, CPLX4, CSRNP2, FNDC7, SAXO2, RNASE4, BTNL2, SMYD4, ELOVL4, HHIPL2, EMILIN1, MOCS3, NAA15, TMEM220, GPR152,
PKHD1, OPRD1, CIMIP4, COL20A1, COX10, RADX, BTBD9, ABCF1, HOXC5, SERPINB9, CRTC2, TCAP, DPEP1, RBP4, MRC2, ATP6V1G3, ESRP2, DDN, MCOLN3, SERPINA6, CD96, PLA2G15, ZNF605, PLEKHF1, SMARCAD1,
GDNF, PTDSS2, CDT1, RNASE10, MED25, PPAT, HTRA4, CHRNG, DUSP2, FAM171A2, C11orf91, NEURL4, SEC16B, FAM20A, PPP1R3G, MEF2D, CALML4, DNAJC19, PAN3, CD302, SMPX, SSTR4, A4GNT, MARVELD2, MTERF4,
SORBS1, H2AC25, PBX2, CCDC59, IGF2BP2, SPTLC3, REM2, SGCE, METTL6, ACOT1, EGFR, NOAZFP, YAE1, ELOVL3, KDF1, HOXB9, STRA6, SDCBP2, LRRC42, EGFL6, C1orf146, CFD, MANBAL, ARHGAP22, TTR,
CSTF2T, SERPINA1, MIER2, NXNL1, GCNT3, SLC4A11, GPN2, IL17A, PARP9, F13B, RHPN2, CLCA1, ACAP2, YIPF4, SPTLC1, DPPA4, ACE2, EMG1, OLFML3, OR6B1, SBNO2, MAB21L3, PIERCE2, ANKRD22, BRIX1,
CDH26, GPR45, KRT36, ZCCHC24, DNASE2B, PRKD3, WDR41, DDAH2, POLE3, PARP3, BCL9L, E2F8, RCN3, VEGFC, MELTF
